# chemorepellent activity

Organism: Canis lupus familiaris
Source: Gene Ontology annotations
Aspect: molecular function
Evidence codes: IBA biological aspect of ancestor; IEA electronic annotation

Providing the environmental signal that initiates the directed movement of a motile cell or organism towards a lower concentration of that signal.

Genes annotated directly: enables, IBA; IEA (15):
SEMA4A SEMA3G SEMA3B SEMA7A SEMA3E SEMA4C SEMA3D SEMA6B SEMA4B SEMA3F SEMA3C SEMA5B SEMA6D SEMA5A SEMA3A

Genes annotated directly: enables, IEA (11):
- APOA1 (apolipoprotein A1)
- EPHA7 (EPH receptor A7)
- FLRT2 (fibronectin leucine rich transmembrane protein 2)
- FLRT3 (fibronectin leucine rich transmembrane protein 3)
- NRG1 (neuregulin 1)
- NRG3 (neuregulin 3)
- SEMA4D (semaphorin 4D)
- SEMA4F (ssemaphorin 4F)
- SEMA4G (semaphorin 4G)
- SEMA6A (semaphorin 6A)
- SEMA6C (semaphorin 6C)

Identifier: GO:0045499
Synonyms: chemorepellant activity
Parent terms: is a receptor ligand activity
